Serpula lacrymans var. lacrymans S7.9: curated Gene Ontology annotations
Source: UniProt-GOA
Evidence codes: ISS sequence or structural similarity

L-tyrosine:2-oxoglutarate transaminase activity (molecular function, GO:0004838)
- amt1 (L-tyrosine:2-oxoglutarate aminotransferase amt1): enables, ISS
